Organism: Drosophila melanogaster
Source: Alliance of Genome Resources disease annotations
Evidence codes: IEA electronic annotation

Associated genes (2):
- hh (hedgehog): implicated via orthology, IEA based on SHH (Hsa)
- lili (lilipod): implicated via orthology, IEA based on LMBR1 (Hsa)

Disease: hypoplastic or aplastic tibia with polydactyly
A syndrome characterized by preaxial polydactyly of the hands and feet and hypoplasia or aplasia of the tibia that has material basis in heterozygous mutation in the SHH regulatory region (ZRS) located in intron 5 of the LMBR1 gene on chromosome 7q36.3.
Identifier: DOID:0111564
Synonyms: absence of tibia with polydactyly; absent tibia-polydactyly syndrome; hypoplasia of tibia with polydactyly; hypoplasia or aplasia of tibia with polydactyly; hypoplastic tibiae-postaxial polydactyly syndrome; polydactyly with absent tibia
Parent terms: is a autosomal dominant disease; is a polydactyly; is a syndrome; is a Ectromelia; is a Absence of Tibia
